Factor: MBD4 (methyl-CpG binding domain 4, DNA glycosylase) (part 5 of 11)
Species: Homo sapiens
Database: GTRD 20.06
Method: at least one ChIP-seq meta-cluster of the factor in the promoter, -1000 to +100 bp from the transcription start site

Bound genes, continued:
ATP23 SETD4 POU2AF3 LEFTY3P AC093843.1 ENSG00000249365 AC016737.1 CYB5B AL162497.1 ENSG00000259319 ENSG00000238018 VPS29 PIGP ENSG00000260545 FITM2 RSBN1 HCFC2 AL445685.1 MFSD8 ENSG00000240790 AC022778.1 RPL14P2 ENSG00000253865 ZFYVE9 OR5BL1P
FBXO39 DTX2 RPLP2P4 AC001226.1 RNU4-51P SLC30A7 AC107241.1 STPG2 CKS1B RDH12 AL136361.1 SIVA1 AL353803.4 ODC1 Z99943.1 TMEM81 FKBP15 BCAP31P1 TRBV12-2 LINC03227 CLK4 PHTF2 MDH1 TAX1BP1 ENSG00000254427
MIR8081 RAB11B IMPA1 TOM1L2 ENSG00000176510 PRPF4 ENSG00000228903 B3GLCT GAPDHP49 ADCYAP1 SLC48A1 RPL17P52 ENSG00000270780 LRRC4 AC245884.8 TRGV8 AC138466.1 ENSG00000224751 LRRC57 BCL7A ENSG00000283563 DIS3L MREG RNU6-407P OR6B2
ACTN4 IGHV1-2 GALNT18-AS1 MRNIP-DT COQ10B PMS2P4 FNDC8 UMPS ENSG00000225920 AP006333.1 PSMC1P7 ECHDC2 ZNF475 CAMK2D AC009654.1 ZBTB16 ENSG00000279034 TBC1D9 KLRC1 LOC124904478 ENSG00000256594 KCND3 SDF2L1 ENSG00000279407 NCOA6
CXCR4 C1QTNF7 NDE1 ENSG00000279806 XYLT2 ENSG00000258628 AL117379.1 RNU6-412P PLSCR3 PDE6G KLRC4 EPHA6 MIR208B ENKD1 CHCHD2P5 ENSG00000227946 ENSG00000273872 TRO ATP5PO RAB2A ENSG00000243038 AC012055.1 ENSG00000280400 HECW2 ENSG00000280394
ZSWIM5 MIR603 LDAH ZNF965P ULK2 EMC9 LINC03011 ENSG00000165121 RNF112 DOK2 ENSG00000232722 ENSG00000233268 PRICKLE2-AS3 ENSG00000226472 XRN1 BCCIP SULF2 SLC2A10 RNF223 ANXA6 VIPAS39 ENSG00000213525 ATP5PFP4 RPS27A CLDN11
ENSG00000227845 F8 IQSEC2 AIFM2 ASTILCS PCGF3-AS1 ENSG00000280417 AC009411.1 RPL5P2 NFU1 AL390718.1 RNU6-842P WIPF3 RNU6-875P ENSG00000213082 HRAT17 GLCCI1 AP001476.1 ENSG00000246250 HIPK2 PPIAP76 NPTXR LINC01363 ENSG00000279114 ENSG00000253893
ZNF675 MIR4278 TBC1D5 MIR376A1 GHRL CAPS2 ENSG00000279465 ICA1L ADORA1 AC010336.2 MPI RN7SL121P HSPG2 BEND3P2 SFI1 PAQR7 SNORA80D CRYGN C3orf86P ENSG00000225813 EPHB6 MGAT5B TENT4A RPL26P10 LUC7L3
CCRL2 LYVE1 MRPL48 DACH2 NPPC LOXL4 NT5C1A PDE6C MIR6799 CCDC78 ENSG00000276055 CFAP20DC ATP5PB ENSG00000214366 EPM2A-DT AC010387.1 WIPF2 TAL1 RNU5A-8P PAK3 MIR7155 RNA5SP186 ATP2A1 RN7SL83P AC103996.3
GHDC WAPL-DT ENSG00000206120 RNVU1-34 FP325332.1 PAGE4 MIR550B1 ENSG00000266101 GK LMNB1-DT AC008764.6 MAD1L1 THOC5 AP005432.2 PCDH20 AL133215.3 LINC01018 LINC02872 IL13RA1 MRPS27 ENSG00000276678 NAPB ENSG00000279183 SNCA-AS1 DMXL1
RPL24P6 ISX LRIG3 NR1H2 APBB1IP MPP2 AC019257.2 AC011491.3 AL121772.2 AL137024.1 PDE7A CDYL2 RNU1-44P PI4KAP1 CHST10 IGHV3-30 SNORA62 ENSG00000257327 AC010504.1 MAP4 MIA3 ARPC4-TTLL3 RALGAPA1 RN7SL197P LOC124900563
TRBJ2-6 LRFN4 PLEKHB1 CEP131 LRP10 ENSG00000226161 TRPV2 TMED4 RN7SL379P RPLP0P8 DTNA AC000372.1 ENSG00000244932 FAM222A-AS1 RBBP4 KRT34 RNU6-1283P RBM33-DT RTN4IP1 FLG ENSG00000280378 JMJD4 LARP4B-DT LINC01929 UACA
MARVELD2 LINC01931 NINL RPS15AP35 RF02164 TMEM220-AS1 CENPV KCNT2 ABCB6 ENSG00000262810 CCNB3 ENSG00000276100 CDRT15P3 HM13 LINC02712 SMAGP AC136475.7 KCNMB3 TUBA1B ENSG00000275646 ENSG00000255254 MCUB ENSG00000265818 RPL32P30 ST8SIA6
ENSG00000258999 CDK13 ADAM11 AL022313.2 LINC01128 PTCH1 ENSG00000268230 OVOL1-AS1 SLC2A8 H2BC17 MT-TS2 SPP1 ENSG00000259467 LINC01258 AC008875.1 ENSG00000228823 MARVELD1 PPIP5K2 FAM177B EVA1A ENSG00000105694 SREK1IP1 AC104463.1 ENSG00000235748 MEGF10
TTC13 SMG1P1 MALT1 TUBB4B ENSG00000254860 COL11A1 ELP3 LINC01370 CLASRP CCDC92 ENSG00000214796 FAR2P1 AL391422.3 ENSG00000273179 KRT8P33 GMFG TRBJ1-4 MEX3D AC022336.2 PLIN3 ENSG00000256372 ENSG00000258336 GSPT1 LINC02160 RPS28
NECAB2 AL023803.3 CRYBG2 PGGT1B ENSG00000273724 DDX21 MIR3158-2 TNXB GTF2IRD1P1 ZNF487 AP001266.1 TAF1B OAS1 LOC124904362 GNG2 PLEKHD1 NINJ2 S100A2 ACTA2 RPL35AP SNX25P1 ENSG00000279850 FGF16 ENSG00000231188 GSR
BTBD6 ENSG00000231697 GRM8 MAP3K21 MIR3192 GFAP CRACD CALCB KMT5AP3 SLC41A3 PLTP AC022306.3 IGLV4-60 VRK1 RPS4XP5 MCF2L2P1 AHR OR5T1 PABPC4 KCNE5 MRPL34 BLVRB LRRC52-AS1 UGP2 ABHD14A-ACY1
ARPC4 SCEL-AS1 ENSG00000244649 PRKCQ-AS1 PAFAH1B2P2 LBHD1 ENSG00000234999 RPL7L1P8 ENSG00000279747 FGF18 PIBF1 AC109492.1 RNA5SP126 AC107079.1 PLSCR4 MEG3 RNU6ATAC37P SPACA6-AS1 PDCD6IPP2 C1orf232 POLR2J2 CROCCP2 ENSG00000248139 ENSG00000225067 GBGT1
ENSG00000257956 DMTN BAZ1A ISCA2 CALY ACOT9 PXK ENSG00000255166 MLH3 PCARE LOC124904808 ENSG00000267990 AC025437.2 DPF3 AL158151.4 SYNJ2 RNA5SP38 AL358176.4 KYAT1 RN7SKP190 Y_RNA ENSG00000225192 TRIM46 HNRNPH3 OXTR
AC013553.3 EFNA4 RNU7-59P SMG5 PELO-AS1 GPR132 ENSG00000253525 LARGE1 ENSG00000216740 ENSG00000159239 LINC01821 AKIRIN1P1 SEPTIN8 MIER2 LINC01347 LOC101929698 LYPLAL1-DT NAV1 RNU6-932P ELK1P1 TEP1 TSG101 ENSG00000197099 APOD PYROXD1
MIR587 TIMM23 ENSG00000248739 GPS1 GRPEL2 Z93930.3 AC106706.1 MAP4K3-DT ENSG00000257489 ENSG00000236514 FAM184A CALM1 ENSG00000254635 OGFOD3 CDC37 AC005606.2 FAM43B ANKRA2 AP000777.1 FYN TRAJ6 TMEM140 DHX9 ABCC9 ENSG00000259315
SESN1 RNU6-653P PLSCR1 EPC1 ALG1L2 AC093459.1 CCDC13-AS1 DDX23 KLF9 EI24P6 ZNF71 PARP1 AC026470.3 SYN2 AQP4 ENSG00000250770 TLN2-AS2 PNMA8B HMGN5 ZNF503-AS1 RAB9A AC073429.1 RAB40C SEMA4D ENSG00000257052
RNA5SP349 TSGA10IP RNU6ATAC4P PLIN2 TBC1D25 AL162412.1 ENSG00000227910 ENSG00000235501 C2orf68 AC079943.1 ENSG00000254097 GCSHP2 LOC100422274 ENSG00000267653 CD55 IVD PSMB8 ENSG00000228085 TRAJ27 CYP4F33P ENSG00000213209 RNU6-1009P EFNA5 UCP2 RNA5SP179
BTG3-AS1 ENSG00000234821 IKZF4 RNU6-772P TCAM1P NEURL1B AC084262.1 PPP3CB AP001043.1 AC109464.1 GNPTAB SCAANT1 TMEM109-DT TBC1D10C RNU2-13P NAP1L5 FBXL8 ZNF878 ADORA2A ENSG00000258288 TTF2 SPN AC138207.1 RPS29P22 IGLC2
AL592166.1 LINC02294 SAYSD1 RBMS3 AL356019.1 PAICSP2 ENSG00000229334 KSR2 MIR613 TMEM100 SPATS2L CEBPB-AS1 MFF GNAS-AS1 ENSG00000270495 C13orf42 CBX3P2 CLDN3 AC107926.1 RN7SL299P PLAAT2 IGFBP3 ENSG00000255465 OFD1 CARD9
AL024474.2 ENSG00000269961 TRARG1 PPFIBP2 AP006547.1 MYL12A AC009806.1 ENSG00000253232 ENSG00000215067 PPIAP68 DNAJC11 CIAO2B HACD3 RBM44 ENSG00000234770 RNU6-632P AC097501.1 ENSG00000258033 FOXD1 HACD4 COG2 PON1 MTATP6P22 MAP3K11 ZMYM4
SORCS3-AS1 BEAN1-AS1 CALHM6 AL031710.2 RPL14P3 MTND4P22 ATP6AP1-DT SASH1 FSTL5 RNASEK ENSG00000223506 CTNNB1 LOC158434 TOGARAM1 CTBP1-DT SCN3B PLRG1 ZNF507 BDKRB1 CHCT1 AL513314.1 LINC01968 LOC105375070 MIR5571 SYCE2
STK25 LINC00910 PVT1 ENSG00000279939 BRIX1 ENSG00000279275 RBM17 ZFP1 CALB1 QRICH2 HSCB ENSG00000271980 ENSG00000260000 SCN3A DACH1 BEST1 ENSG00000250182 UBR5 ENSG00000231005 ENSG00000279054 ENSG00000273259 KRT40 ENSG00000228791 AL121759.1 RNPC3-DT
INSIG2 DNAJB5P1 MIR3680-2 AL161785.3 AC087752.3 AC124944.1 PRSS3P1 LSM1 RN7SL328P MYCNOS GTF3C4 UNC80 NCS1 ENSG00000266953 C16orf95 HCG20 ZFPM1 ENSG00000241695 TERB2 NUAK1 DYNLRB2 ENSG00000224231 PITPNA ZNF689 ENSG00000280316
MIR3164 KIAA1217 LINC02387 CASP1P2 SNHG11 AP005136.3 ARMC12 PAFAH2 AC073896.3 C16orf46 TRBV5-1 CDK12 HSBP1L1 PDC TNNT2 NBEAL2 ENSG00000205433 ACVR1C RBM41 ENSG00000279775 LINC01861 SLC35F3 ATP13A2 PPIH ENSG00000233491
LOC100506224 RNU7-71P LOC110467521 ZNF607 ARK2C RPS2P28 TBC1D24 VPS26A MCRS1 MIR4490 ENSG00000248668 GCDH ENSG00000232908 FAM27C RNU7-56P ENSG00000249452 TRGJP1 RNU7-140P TRBV8-1 NDUFC2-KCTD14 ENSG00000263212 NSMCE2 AC005625.1 SLC4A2 SPECC1
ENSG00000243022 AC009686.1 CCDC110 WAPL ZNF514 RNU7-2P ENSG00000249976 MTHFS MIR526B ENSG00000265168 RNU6-681P LOC100506929 LINC02864 TOMM6P1 DLGAP1-AS6 MBOAT1 ENSG00000233547 ENSG00000230821 CCR7 ENSG00000230309 LINC02180 TXNIP CHRND ENSG00000259555 MCM7
OXSR1 MUC12-AS1 AC026954.3 ZNF738 ENSG00000228288 ENSG00000226253 ENSG00000256237 NADK2 MIR584 ENSG00000256566 GPCPD1 AC025284.1 AC010487.3 ADAM28 RPL17P18 AC090826.2 CGB2 BCAS1 PRPS2 ENSG00000217372 GPRIN2 RPS13P7 AC007527.2 LOC107986448 CPN2
ENSG00000232342 ENSG00000266802 ZNF341 PSMD11 ENSG00000235579 FRMD6-AS1 RPS16P4 RGS3 NR2F6 SIN3A PPM1K LINC01572 GUSB TMEM97P1 ENSG00000259723 ANG CRYZL2P-SEC16B AF131216.4 AL731577.2 AC011466.1 ENSG00000224321 ENSG00000282381 ENSG00000260282 DOK6 IPO5
AL135818.2 CABP1-DT ENSG00000236431 SNAPC1 ZNF579 GTF3C1 AL133387.2 GZMA NDST2 EVI5 ENSG00000258674 AP001363.2 SMG1 LOC729254 ZNF8-DT ZNF664 CDIPT FAHD2A SIAH2 AC104187.1 RWDD2B TRAV20 ENSG00000235911 ENSG00000249245 EI24P1
NTRK2 CCDC137P1 FAM53B-AS1 TRDV3 SULT1D1P2 ENSG00000242683 ENSG00000282996 MIR4495 ENSG00000234614 LBH GPAT3 B3GALT6 GTF2H2C RN7SL240P ENSG00000259205 ENSG00000267736 ZMIZ2 C15orf61 ENSG00000270619 PHLPP1 EBF4 DLAT SPMAP2 TMCO4 ENSG00000225981
MYO1F HOXB4 NGF CREBZF RPL18AP7 LZTS1 ALPP AC020905.1 ENSG00000224087 NME9 IRF3 AGT H3-4 ENSG00000279591 ENSG00000231744 MARCHF9 BID KCTD5 SSR1P2 LINC01278 CMTM5 LDHA ENSG00000266304 RNA5SP89 TBC1D9-AS1
AC027458.1 HSPB2-C11orf52 DPCD RNU7-95P KCP RPS2P5 LOC100506444 CINP MIR4435-2HG LOC124901509 VANGL2 PPFIA4 RPL7L1 SNORA66 GDI2 ELAPOR2 MAN2C1 MFSD1 CRCP ARHGAP4 JSRP1 ASXL2 HEIH ENSG00000231381 PPP1R12BP1
ENSG00000256987 ENSG00000267477 SUGP1 IGFBP6 SNORA54 RPL21P137 PDZD2 AC008522.1 SLC25A12 PCGF2 AL021026.1 LINC02048 SERPINB4 AC078929.1 AKR1C3 RESF1 MRPL38 FGFR3P2 ENSG00000280367 CCAR1 LOC124900239 ITGA1 ENSG00000277757 PTGER4 SRP14P5
SLC26A1 AC108025.1 RNU6-403P ENSG00000170647 ENSG00000275054 ENSG00000241535 ENSG00000227766 ZNF704 AC098614.1 KPNA1 RNF115 ENSG00000120709 MATN1 ENSG00000270587 DDC ENSG00000258358 SERPINB13 ENSG00000230739 MRPL43 OR51F1 DSTN PAM RPL37P25 ENSG00000271509 ENSG00000225513
DLGAP4-AS1 AC078880.3 ENSG00000221562 ENSG00000279539 RN7SL390P AC090844.2 MLEC AL138966.2 PHKA1 SS18 CAPNS1 ENSG00000229115 PACS1 ERO1B ELP2 LARGE1-AS1 C1orf226 ENSG00000248138 LOC102723701 HLF IGLV3-32 LOC124900442 ENSG00000259609 NORAD MICOS10
YME1L1 RNU6-1129P AL392023.2 RNA5SP484 ZBP1 IQCA1-AS1 TCEA3 ENSG00000255725 AC012564.1 RNA5SP22 TMEM131L PSAT1 CCNQ ITGA3 ENSG00000259347 PCGF1 TET1 PODNL1 KMT5C MIR199B C6orf132 KIFAP3 MXRA8 ITFG2 ANK3
LINC00964 ZNF439 ENSG00000230101 SP7 INPP5K USP38 AC089984.1 PYDC1 BNC1 RNA5SP219 ENSG00000230192 TDRD9 OR2AT2P ATP6V1A ENSG00000230866 PEX2 ENSG00000253655 FN3K MMRN1 PEX11A LIN28B-AS1 RPL6P15 TMEM217 SMIM29 ENSG00000269885
LINC02971 LINC01451 ADGRL4 MIR1298 ATP6V1C1 PRKCI IFNLR1 RPS20P6 FAM120B AL355376.1 IL12A ENSG00000277444 ENSG00000257415 INS-IGF2 COG3 RPL21P6 PANDAR MIR3617 ARHGAP10 ARMC8 PCDHA7 ARNT2-DT LNCMB1 FAM13A AC011462.4
ZNF879 CCM2L SLCO2A1 AC012507.3 ARG2 TMEM192 VPS26C DENND2B CXCL6 HOXD9 STARD13-AS NUP210L KLHL24 TRAPPC2L MARCHF5 FGF9 IGLV3-7 SDHAF2 SNORD86 TPST2 ZNF793-AS1 ENSG00000259242 CUL9 ERN1 ENSG00000254943
CYP3A43 CAPN6 ENSG00000276991 MATR3 AC015912.3 COA7 AL035252.3 ZNRF3-AS1 ENSG00000233098 DTNA-AS1 KRT18P13 TRMT10A ZNF781 GPR87 APBA2 FAM81A ENSG00000251062 INAVA TRBV2 HMCN1 PCBP2 LINC01053 AL050327.1 RN7SL832P COLCA1
KRT18P55 ENSG00000266950 AL136309.4 TMEM63B ENSG00000279605 ENSG00000281039 SP110 ZMYM1 MYH9 STPG3-AS1 ANXA8L1 LOC105376805 OR52N5 PDC-AS1 ENSG00000277142 ENSG00000234262 NUDT2 GTF2A1-AS1 SOS1 ENSG00000231102 AC022201.2 TAGAP MFF-DT CPA5 TRANK1
OSBPL9 ENSG00000256151 NYAP1 ENSG00000280317 MIR199A2 TRPS1 AC003986.2 ENSG00000270912 CTTNBP2 ENSG00000265028 HSPH1 PFDN5 LOC100506235 DCSTAMP ENSG00000250910 ENSG00000223495 IDH1 MYB ENSG00000255139 ENSG00000279700 KCTD14 EGFL8 LOC101927269 AL133230.1 AC008937.1
AC106028.5 EVL ENSG00000280404 ATP5MC1 GNAO1 MT-TS1 DBNL PLA2G12A TFF2 TSPOAP1 PPCDC NDUFAF6 PBDC1 LOC105375344 AC092807.3 ENSG00000220076 AC004825.2 ENSG00000278969 H3C12 MCUR1 LOC107986277 POLG JCAD AC003092.1 ENSG00000279200
PAAF1 BISPR RPLP0P10 LINC01993 MORC4 MYOZ3 ENSG00000249189 HIF1AN CDK6 AC007688.3 GPD1L GGTLC1 MLYCD ENSG00000258773 RPL7AP51 FGF2 PHF20 CDIPTOSP SLC2A1 FAM149DP PTPRR KAT14 UBR1 ST3GAL3 ENSG00000233143
AC090398.1 MDGA1 RAI1-AS1 WDR13 TDRD5 AC079336.4 GPATCH8 VEGFB ENSG00000248613 LOC124900192 MTCO3P35 AP002439.1 LINC01726 ENSG00000276087 HMGB1P43 XRCC5 ACSM4 GLYATL1 RPL13AP13 SIPA1 POLH ENSG00000249970 M6PR ENSG00000253570 RNU6-73P
LOC100420214 HCLS1 NOSTRIN FBXO2 AC122683.1 ENSG00000252888 DLGAP1-AS3 IGKJ3 GGCTP1 PPARD AC012213.2 SNX1 RNU6-293P MAN2B1 MIF4GD PLPP6 ZNF718 SFTA2 AC006213.4 PDCD5 CWC27 ATE1 ENSG00000278951 TAF9 SUMO2P19
LVRN SNORA21 RNU2-49P ENSG00000277066 ENSG00000248621 OR4D6 SNORA44 RN7SL311P LOC101929297 ETNPPL L2HGDH ENSG00000224066 ENSG00000257193 BCAR4 ENSG00000231170 SERTM2 FAAP24 NDUFAF7 RANBP10 LOC100533628 USP37 ENSG00000205018 MIR103B1 PSME2P6 BBS2
VKORC1L1 UCHL1-DT TNFSF14 IL20RB ENSG00000250349 AC007216.2 ENSG00000228551 PATL1-DT CENPP TEX36 RNF113A TAF4 ENSG00000203709 MYH9-DT ENSG00000233747 CNIH3 ENSG00000239872 AC022001.3 MIR647 FCGRT LMLN ENSG00000226658 PGM5 CCNA1 SLC44A3-AS1
ADGRE1 DDX20 ENSG00000199906 MTND4LP12 LTBP1 SP5 ENSG00000235408 DUSP26 ITGB1-DT RNU4ATAC14P TEKT5 AP000233.2 RRS1-DT ENSG00000253415 RNU6-741P ENSG00000216378 DNAAF8 PRMT6 AC004528.1 MAST1 ENSG00000132204 HIVEP1 AL360268.2 IGHVII-65-1 AP000477.2
AC068418.1 FOXA2 MLF1-DT AL691432.2 CCNI LOC105370670 ENSG00000260851 RNU6-1226P BRI3 MIR6841 NDUFB5 DDX43P2 AP001496.1 ESAM AC009511.1 ENSG00000177418 PNPLA4 ENSG00000213212 RNU6-983P SLAMF8 NIPAL4 RN7SL181P SAXO5 LINC02612 ATP6V1D
STEEP1 AC026620.1 PSPH RPL36P7 ENSG00000260848 ENSG00000258655 GARS1 UTP15 ENSG00000203546 INMT ACSS1 ENSG00000176912 AL031668.1 MIR3936HG TMEM54 TMEM71 AC090607.5 UBE2G2 KIR3DL3 AP002761.2 LINC00473 ENSG00000233581 SORL1 LOC105379230 C8orf76
PRR13 MAP7D1 H2BC21 PTK6 TMEM35B B4GALT6 ENSG00000272081 AL031599.1 RC3H2 ADAMTS7 MIR4307HG EEF1A2 LOH12CR2 SELENOOLP MIR5690 PSMD6-AS2 LOC101929609 GSEC TMEM214 SCLY AIMP1 STIP1 TRAJ11 KRT7-AS AC104564.3
BSX FLJ30679 ZDHHC24 AP000402.1 CCT6P1 PPTC7 FABP3 AL138820.1 VEGFA ENSG00000186854 LTA4H TRPM1 PLA2G15 MROH7 RPSAP52 THRAP3 SLFN5 PES1 SLC25A48 SLC7A8 ZNF625 ENSG00000280426 LOC100420845 Vault-3 CCDC88C-DT
ENSG00000256514 IL18BP PPFIA2-AS1 GRAMD2B HCRTR1 SCAT2 AL807752.3 BNIP1 AC092687.2 CCDC137 AL591895.1 RASSF1-AS1 NAT16 RPL31P2 PENK-AS1 OGFRL1 ENSG00000226425 AC005921.2 ENSG00000247311 TINAG LOC124900824 CLCNKA DNAJB5 IGSF3 AC104051.1
EBAG9 PBX3 C8orf33 SIRT5 ILRUN SNORD3P1 PTPRH GAL3ST2 MAPKAPK3 STK33 DDX43P3 ENSG00000280302 AF129075.1 AC011491.2 AC023825.2 TGFB1 AP003396.3 RNU6-209P TCIRG1 RIDA ENSG00000235316 PRCD CPVL C12orf75-AS1 ENSG00000279743
ENSG00000258582 MIR5698 MIR181A2HG HSP90B1 CSMD1 LGR5 PPM1G PDF ENSG00000278106 RPL23AP18 ENSG00000228144 ENSG00000266708 TRIM4 MIR3174 SYNJ2BP-COX16 RNA5SP289 SNORA24 HCFC1 MAF1 ENSG00000264058 DDX3X GGCT BEND6 RN7SL499P PAK6-AS1
HAPLN1 ENSG00000234350 CDK10 AKAP10 DEPP1 CDKN2D ZNF385D-AS2 USP1 ENSG00000231344 PPP6C ENPP5 PYCARD MTURN MIR8083 SQLE-DT IL17RB OBSCN RN7SL351P AL133419.1 RPL7P52 LEPR AL031281.2 AGAP1-IT1 EOLA2-DT SUGT1P4-STRA6LP-CCDC180
RNGTT S100A11 LINC01806 TMEM102 STARD4 MIR4756 ENSG00000250159 RNF216 RIMS4 TACC1 ENSG00000231120 RNU7-55P PIGU RNF139-DT ENSG00000232096 COQ7 ENSG00000252410 LOC647132 GIMAP8 CYYR1-AS1 PIGK GABRB2 ENSG00000228044 LRPAP1 LINC02870
ASB13 AC012501.2 IL6ST FARSB AC125257.1 SLC12A1 SRSF2 N4BP3 ZNF583 IQCC HSPA1A MYT1L-AS1 IL1R1 CEP95 ENSG00000227434 KRTCAP2 DHRS9 SNORD36A FARP1 ENSG00000231335 BCDIN3D ENSG00000250564 ENSG00000270437 PPIGP1 SNORA20B
PLGRKT KCNJ5 MT-ATP8 MIR1296 NPAS4 NOTCH1 OR10Q2P ACER2 TRIP10 BMERB1 BTNL3 ECE2 CIC CRYAB SMARCE1 KRT8P32 SYT2 ENSG00000269107 ENSG00000279631 ENSG00000281008 AC022405.1 ENSG00000255093 ENSG00000257951 SF3A1 ENSG00000281227
PLAAT3 ATP6V1G2-DDX39B MIR6750 PPCS METTL16 CRHR1 LOC730098 ATPAF1 ENSG00000224069 LNX1-AS2 TRMT9B MOGS ENSG00000229931 AC005144.1 CBARP NCLN AC096577.1 IQSEC3 TMCO1 ENSG00000279214 MIR3686 TEX38 MRNIP DDX4 C1orf167
MIR4520-2 CDC25A SLC49A4 LINC02210 ENSG00000249764 ENSG00000200475 LINC01746 RNA5SP174 ENSG00000269533 AL133520.1 ENSG00000213344 CERS6-AS1 AC109454.2 ENSG00000228450 RNU7-30P WSB1 ZNF146 MYO15B ENSG00000227988 GPHB5 ENSG00000197912 RPS2P35 AC108868.1 ANKHD1-EIF4EBP3 MPST
RNY4P10 ENSG00000233333 LINC01228 CYP2R1 SPACA6 GPRASP3 HOXC5 ENSG00000242552 ENSG00000175604 GPHN IQGAP2 TESMIN ENSG00000262803 MUC3A LINC02882 RNA5SP530 NUDT6 U7 PEA15 SLC25A16 ARMC2 TKT ENSG00000228543 ENSG00000231292 LOC105371079
MOCS2-DT RNU7-105P LRRC63 LOC100631258 RAD9A AL161896.1 ENSG00000213697 CTSK ENSG00000250244 ZNF582 RNU1-55P POU5F1 SLC16A9 ACSS3 CCDC194 C1QL1 ENSG00000219549 MRPL42P6 MEGF9 SDR16C5 ENSG00000245261 SUMO2P14 NAALADL2 PROK1 RTP2
AP005436.3 FAM216B AC020922.4 MEPCE ENSG00000224670 FBXO47 AC015923.1 CHI3L1 CD59 ART4 PPP2R5B FTLP18 WDR81 AC008808.2 AL162591.2 MMD RSL24D1 C10orf90 FXNP2 TNS1 TMEM183A ENSG00000242068 ENSG00000261303 GEMIN8 LINC01291
PBRM1 SMARCAD1-DT OVCH1 ABL2 ENSG00000229473 NHLH2 STPG1 PSMG3 MCMBP ENPP2 ATP6V1F ENSG00000235205 BTBD1 AL365434.1 BOLA3 GPANK1 ART3 ENSG00000239881 ST20-MTHFS SNORD84 COX6CP7 GTPBP4 MAPK15 ENSG00000188002 AC097713.1
RPS2P13 ENSG00000254192 AL392046.1 LINC03189 ENSG00000232875 ARMC9 SLC22A2 PRPF40B TEPSIN C1QTNF5 FRMD3-AS1 AC084346.1 H2BC11 ATF1 ENSG00000243593 OR11G2 GEMIN5 RBSN ZNF717 TM9SF3 AC103796.1 ADIPOR1 ZMYND19 SYNPO2L-AS1 SIKE1
MFN1 PEDS1-UBE2V1 PPP1R27 AL162386.2 SLC38A6 COPE SHROOM3 PTGFRN KRT78 AC007384.1 DLX2 ENSG00000279599 LOC124905040 LINC00856 ENSG00000283421 PDHA1 HNRNPA3 IGHV4-34 ENSG00000266905 RASAL2-AS1 PDZD7 PPP1R13B ENSG00000254305 SOX5 ENSG00000244086
RETREG1-AS1 EML1 CELF6 MIR4739 ENSG00000280152 CENPE GPS2P1 CYP1B1-AS1 FAM174A-DT ECHDC3 PRG4 DNAAF10 LINC02015 ZZEF1 LPL KLHDC8A GRB14 CCN3 AVPI1 MCM5 ENSG00000227790 SMAD6 CR936218.1 ENSG00000270299 HYI
ZPR1 CSTF3-DT YY1 ITSN2 CLPS SSPOP SPRY3 AKR1A1 CTXN3 BMAL1 PTPRE RNVU1-6 HMBS HTR3C TMEM125 PDS5A SPRR1B CASP6 ENSG00000255872 ENSG00000274114 MHENCR USP15 LINC02400 ARL4D FAXDC2
PROSER2 SNX14 HIBADH LINC01697 ENSG00000249755 AL139287.1 RN7SL382P AC022784.2 AC007563.1 ENSG00000249284 SAMD13 IGLV3-27 ALDH1B1 GRINA RELT HINFP AC073257.1 FRYL HMGB1P5 CHRNB2 MTATP6P3 KRABD1 MTND5P8 AC090922.1 LINC01926
AC037450.1 KDM7A PLEKHS1 PNCK NUDT16L2P ZNF138 STAB1 ODF2L TOMM5 ENSG00000213690 ENSG00000280312 DIO2 AC092068.1 ENSG00000233328 G2E3 ENSG00000238108 MOGAT3 RPL36P8 ACTG1P19 RN7SL363P BAALC MT-TE ENSG00000244009 WWP1 ENSG00000249410
LINC02265 RPL21P122 SELENOS APBB2 EPHB4 ENSG00000253244 REEP1 ENSG00000267184 TMEM278 EXOSC7 MACROD2-IT1 AC009093.4 KCNT1 EME1 HRG ENSG00000223117 CDCA4 LINC02843 ENSG00000259579 ENSG00000253213 ENSG00000279022 VAT1L DIP2A AC004918.4 FLACC1
FAM151B-DT RAB11FIP5 SLC17A5 MRPS33 COA4 ENSG00000236869 FMO4 ARID3C AL132801.1 RPL7AP26 ENSG00000248537 RNF168 AXIN2 UNKL AC087239.1 RCOR3 ENSG00000260159 AL451069.2 GNA14-AS1 ENPP3 ANKRD11 CDK9 RN7SL525P MINDY4 RNA5SP528
AC023469.2 RNF14 ENSG00000248821 ENSG00000222438 MST1L SNORD14D MBD4 AC015845.2 ZSCAN1 PTPN11 ST8SIA5 KRT7 LOC390282 AL590730.1 ENSG00000250321 MTCO3P31 Z99774.1 EIF4A2P4 SEC22B SEPTIN7P10 ENSG00000274173 ENSG00000235988 NRG4 PSMB10 AC112198.3
SLC60A2 FANCG SMPD4BP SIRT4 AC093523.1 STXBP2 ATP11A PFN2 WNT9A APOA5 AC061975.7 AC110769.2 ENSG00000240535 LOC122526780 ZNF609 AC011373.1 RPS3AP4 AC011495.3 ENSG00000275785 TRMT2A LOC107986494 DCTN2 CA8 ENSG00000259685 EDIL3-DT
PPP4R1 AKAP1 KMT2E VGLL1 C16orf54 ZNF326 ZNF396 AC090164.2 CPT2 COX7B GYG2P2 PKNOX2 AC025465.1 ENSG00000196826 SLC30A5 ENSG00000279472 NEGR1 USP31 ENSG00000280232 CD79A FNIP2 CCL2 PIAS2 AL008636.1 NEIL3
NETO1 RPL10P15 RPL5 FAM167A DNAJC18 PITHD1 FAM162A CDKN2C AC133550.3 COX5A AL133304.2 AC005381.1 AC012038.1 ARIH2OS CHRD ZSCAN26 MIR4755 RLF AC025766.1 DCTN1 LOC124902567 LINC01909 ENSG00000250247 HMGB3 ENSG00000231931
ENSG00000229625 AC015540.1 KDM1B ENSG00000234061 CDK16 ENSG00000276528 AC009088.3 ADGRF5P1 NKAIN3 IRX3 KEL MRPS34 CCL17 PCED1B-AS1 AC010319.5 THAP8 ENSG00000244528 SAC3D1 LOC105371824 RAD54L SNORA61 ZNF527 AL033528.2 ANAPC4 SBF2-AS1
OLIG1 ENSG00000274055 MAGI2 GLB1L2 KLKB1 ITGAL AKT3 EFTUD2 MIR548AC ENSG00000254719 ZNF460 HBG2 OTP DDX25 RPS3AP18 MTBP ITIH4 LINC02209 LINC02130 ADORA2B AL358335.2 PDE11A ORC2 RNU5E-8P RNA5SP512
AC015977.2 ENSG00000235021 POLR3E ENSG00000237775 ATP5MC3 RTN4 ENSG00000254134 EIF2AK1P1 AC020658.5 LINC01808 ENSG00000225122 KDM2B SHMT1 UNG RBFOX1 AC069222.1 NCAPD3 AP002856.3 PTGDR2 SIRT7 AL121761.1 ENSG00000251304 RASSF4 APOL6 HSP90AB7P
MEMO1 ENSG00000257800 ENSG00000158747 LOC105371712 ENSG00000280274 LINC01176 RHOF VPS13C BASP1 CELF3 RNU6-40P RUFY4 HTRA1 CCDC140 ENSG00000213455 LINC00427 AC245014.3 AC005609.5 DCUN1D5 TRDV1 LOC102546299 KAAG1 EMG1-1 LOC101929269 TSPAN4
ENSG00000260742 ATP2A1-AS1 CATSPERT PABIR3 AC068057.1 B3GNT4 MT-TQ AC000067.1 ACSL6 ENSG00000241532 RAB5A RPL23AP77 TMOD3 HOXB3 ENSG00000278144 ENSG00000232259 ENSG00000253320 ENSG00000279821 AL358472.3 UTS2B ENSG00000235189 HNRNPA2B1 HSPB7 ENSG00000276205 HDGFL2
MTND4LP24 LOC124904984 ENSG00000235036 LINC00954 MIR4323 ENSG00000256155 MIR4511 XRRA1 IPCEF1 SCYL1 IL40 ENSG00000260219 IGFL3 AC010761.2 CLK1 ENSG00000270136 SMCHD1 ENSG00000270957 TTLL12 ENSG00000236352 AL354956.1 AL355472.3 TPM3P9 AC002091.1 WNT2
UBE2O ENSG00000283266 RPS5P2 ENSG00000255547 AC007278.2 ENSG00000278963 PRRT3 OR13D1 TEX30 RBM45 ENSG00000271681 YAE1-DT MRO ZNF680 ZNF691 ARFIP1 EVA1C ADGRF3 SYT12 CC2D1A RNVU1-2A FHIP1A-DT HMGXB3 ST7-OT4 ACSL3
AL021368.1 SMIM5 PCK2 ENSG00000248426 FAM187B2P FOXP1 SKIDA1 CLCN7 ENSG00000258173 AC026347.1 TRBV7-2 ENSG00000238048 PTPRC-AS1 CR1 AC092059.1 FREY1 ATRNL1 CRB3 RPL21P25 ENSG00000254483 ETS1-AS1 LHX8 LOC124902062 AL161431.1 RN7SL861P
ENSG00000271474 ENSG00000227919 RNU7-38P RANBP1 RNA5SP60 ENSG00000241067 AC015908.4 RNU6-1212P SLC26A5-AS1 NDUFA7 NPC2 AL356055.1 OLA1 LOC124901051 DGKA C7orf33 PSTPIP1 MED24 CTSF AC090971.5 LOC124902847 BRD10 ADCY10P1 RPL17P2 TRIP13
ENSG00000262728 MIR548AQ ENSG00000232909 AC034238.3 ROCK1P1 HS6ST2 LINC01569 ANKRD16 AC002044.1 AGPS-DT LAMB2 CACNB4 AL121612.1 SERPINB2 PRDX1 ENSG00000226664 LOC102723838 UXS1 INTS6-AS1 THAP3P1 LEMD1 AC017104.3 C19orf12 NPR1 ENSG00000271040
AC079305.1 ATP6V0E2 BCAS3 ENSG00000277056 RAE1 LINC00870 ENSG00000236643 ENSG00000229276 PRSS30P SF3B4 MEF2A RNY4P27 AKT2 AC145207.2 ENSG00000279716 POLR2H ENSG00000268804 ENSG00000257114 STN1 MIR5092 AC108693.2 H2BC1 ENSG00000267417 ENSG00000257360 DNAJB3
ENSG00000152926 AC002064.2 LOC124900319 RNU6-144P AC102797.1 PCDHB5 AL442071.1 SEPTIN1 ULBP1 FNBP1 NIPAL3 TMEM79 ENSG00000277599 ENSG00000257900 ZNF428 PLIN4 GPX3 BEAN1 TRBJ1-6 MIR4435-2 KAZN PTPRF RSF1 RNU6-47P SALL3
ENSG00000225078 ZBED3 NHLRC2 HUS1B ABCA10 LOC119746555 AMT CENPA AP001011.1 EMD GPR183 MARS2 RPS27 ENSG00000197815 TDH MTSS1 EEPD1 LUCAT1 Z83851.1 AC025162.2 CFAP36 ENSG00000280024 MYO9A MIR4659A ENSG00000270316
PRR14 AC046195.2 AL121895.2 CLCC1 ISCA1 ENSG00000214853 SLC46A1 RNA5SP474 ZNF611 MTND6P11 SPRED2 TMEM8B ENSG00000227248 LINC02328 CCDC167 UBR3 CBX2 EMC2 ENSG00000265008 ENSG00000268295 ANAPC15P2 WDR70P1 AC009139.2 LOC124905134 ENSG00000273734
MKLN1-AS POPDC1 RNU6-1234P ENSG00000232546 ANKRD52 BEND5 GPATCH4 ENSG00000250106 MIR4299 ENSG00000237864 RPP38-DT ENSG00000266086 ENSG00000229294 LINC01657 ENSG00000230834 C3orf36 MIR885 ZNF623 KREMEN1 TMEM254 MOCOS VCPKMT DCDC2 FOXJ2 FAM225A
LOC127814295 ENSG00000230313 HNRNPA1P17 GLA ENSG00000279257 PRDM1 KU-MEL-3 RN7SL342P CUL5 LINC02202 STOML2 ENSG00000274322 TOPBP1 MEGF11 POLR3C NMB RNU6-369P DTD1 POT1 ZNF420 SRR TCP11L1 RAB29 MIR6858 AC027449.1
MSANTD4 ENSG00000249305 AL139120.1 TREX2 RPRD1B AL078645.1 ERGIC3 TRG-AS1 MIR1284 COPS7B LINC01484 AC024933.1 BBIP1P1 MRPL51 RNU2-63P AGMAT ENSG00000206976 MIR548S RNA5SP210 LINC01699 ENSG00000213352 AC104002.3 ENSG00000272172 GAPDHP22 POLK
ENSG00000244039 ENSG00000169093 ENSG00000251639 Telomerase-vert AC011462.2 SNORD105 ENSG00000279229 NDUFA10 LINC02098 MTCO1P49 KLHL27 AL096799.1 AC122694.1 PCDHGA7 ENSG00000258090 MIR1249 AL391097.1 AGO3 PRKAB2 TBKBP1 AC005225.2 ENSG00000267691 NUDCD1 PRKRIP1 RPS27L
GRB10 SCAPER GBP6 ZBED5 HCN1 ENSG00000184617 MIR759 SAP18P1 RNA5SP67 IGKV4-1 VNN3P LAMTOR5 HAPLN4 METTL5 AC009159.2 ADA NIFKP7 ABCC1 ENSG00000236365 PDRG1 CRABP2 PSMB4 ENSG00000255485 PTPRM ENSG00000226540
CRAT ZNF175 RPL7AP29 ENSG00000179038 ENSG00000283143 DNAJC28 LOC124900406 ENSG00000281446 CRYGGP ENSG00000262703 LOC124900434 ZFP57 NFASC HMGCS1 GORASP2 UGGT2 ENSG00000278683 GOT1-DT ZDHHC9 GADD45A SLC4A7 FAT2 BORCS8 LINC01591 LINC02572
TFCP2L1 PPP1R1B SNORA2C ENSG00000242797 MCOLN1 HINT2 ACBD5 MIR3138 RPL26P8 TOMM20 C9orf72 UGT2A1 ENSG00000272146 OPTC AF127936.1 OR6T1 AC006064.1 MIR4450 SCLT1 TGFA MIR142HG ENSG00000225795 HNRNPA3P8 ENSG00000253819 ENSG00000253047
RPL19P13 KIAA1191P1 ENSG00000254733 CREB3L2-AS1 LINC02898 ENSG00000258271 SLC25A44 CYP24A1 SCAMP1 SCRIB ABCB9 NUP93-DT CD300LD RNY4P16 GASK1B ADRB1 CIPC RNU6-899P ENSG00000227243 ENSG00000230030 ILKAP ENSG00000233975 PTPRK RNU6-756P NTAQ1
ENSG00000214433 TVP23B PLPPR1 AC105389.1 ENSG00000258417 MECR SH3BP2 SDR39U1 SMG9 ACTR3B LINC01317 MMACHC IFIH1 RHPN1-AS1 ZSCAN18 SEC24C XXYLT1-AS2 YARS1 TDP1 EPOP SNRPD1 AL080276.2 OVOL3 TSSK4 SCARNA23
FRMD4A ENSG00000228261 ENSG00000249494 C1QL3 OPRL1 ENSG00000270405 FBLN5 AP4E1 PDCL2P2 AC007493.2 CDS1 RILPL1 VKORC1 IER2 CPSF6 RPSA ENSG00000229857 ANKRD20A8P AP001063.1 TRIT1 ENSG00000280893 HIF1A-AS3 HLA-V TBC1D10B RPL21P103
SOX2 ENSG00000214283 RPL26P33 ABI2 ADCY9 URB2 VTN NIPSNAP3B ADAMTS3 RXRA ENSG00000244286 ENSG00000233487 AL513523.4 PAF1 SNHG15 RXRB LNCTAM34A LOC105370586 PCAT18 PRAC2 B3GNT5 VIRMA BLCAP MYCBP AC092811.1
OR2M7 AC084864.1 ENSG00000249312 CPSF7 ZP3 MASP2 WBP1 LINC00327 AC008403.3 GMDS KHNYN ENSG00000255111 CCDC39-AS1 P3H2 MCTP1 TTC41P ENSG00000253266 AC009961.1 ENSG00000201395 SCARNA13 TXLNG MIR4527HG ZNF763 TMEM37 TDRD1
CLSTN1 NRP1 XRCC1 RNU6-588P OXCT1 ZNF207 RNF146 RPS7P9 LOC102724323 ENSG00000224584 SLC2A4 MYO6 SLC17A1 MIR583HG NVL HMGN1P16 ENSG00000269118 ENSG00000201066 CDC42SE2 ENTREP1 ENSG00000247324 AJ003147.1 KIRREL3 CNEP1R1 AC244453.2
ENSG00000270335 KIZ LOC105375589 GNA14 ENSG00000235859 TNS2-AS1 ENSG00000250658 AC145285.2 ENSG00000259031 DAAM2 RPRM TSACC ENSG00000224407 GLIS2-AS1 HLA-DOA PSMC1P6 CD99 ENSG00000261348 NOP58 AC092143.2 ENSG00000261439 LANCL1 CXCL10 MIR515-2 RBCK1
ITPKC AC093534.2 PCGEM1 LOC124903418 TPMT PPRC1 SNORD3D ERVFRD-1 AKT1 SPATA20 TMEM9 ENSG00000216811 LOC105371956 IL21R-AS1 ENSG00000258466 ASB15 ZNF219 ENSG00000250519 RN7SL153P ENSG00000257725 ENSG00000259717 DCLK2 EIF3G ENSG00000255146 CCDC77
PPP1CC APCDD1L-DT ISYNA1 ZNF135 ENSG00000252804 NOD2 GPD2 ENSG00000224361 PLCL1 PGBD5 AAR2 LOC100420531 KBTBD7 AC116036.2 SCNN1G BUB3 ENSG00000249271 LAMP3 DRC12 SNORA73B ENSG00000250344 LINC01102 AC021382.1 LINC02047 PLAA
LASP1 ENSG00000258935 IL17RD AHSA1 MT-TN AC125603.1 KRT18P43 PYGO1 DDHD1 ORAI2 RN7SL612P UQCC2 STXBP5L BIN3 SERTAD1 LINC02009 CARD16 COMMD1 RPL12P20 AC026202.3 ENSG00000278813 AP003064.1 RNU6-7 CNGA1 CEP70
ARL14 FTSJ1 SULT1D1P LINC02853 RNU5F-7P COL1A2 NBPF11 BRICD5 ZIC5 LINC03070 DUSP11 KRT23 RTTN WDR35-DT UNK LOC105372295 SNORD83B ENSG00000279986 AC107081.2 SNORD18B MCFD2 AC022113.1 ENSG00000230955 PHKBP1 RNU6-621P
RTCB KTI12 ADPGK RN7SKP61 IGDCC4 ZNF564 KRTAP16-1 IGF1R SDHAF1 HSD17B8 SPRYD7 HPCAL1 AC013726.1 RPLP0 PPM1L ENSG00000228681 TPBG FAM180A RN7SL685P THAP7 GRIK2 ENSG00000279066 HOXA9 RNU5B-4P ENSG00000278860
